Organism: Danio rerio
Source: FishEnrichr library GO Biological Process 2018
Set type: genes annotated to a Gene Ontology biological process

Genes (13):
gapdh, gapdhs, gck, gpia, gpib, hk1, hk2, hkdc1, pgk1, pkma, pkmb, tpi1a, tpi1b

Set: glycolytic process (GO:0006096)
